Organism: Rattus norvegicus
Source: MSigDB C2, Enrichment Map gene sets
Note: members projected from human orthologs

Genes (24):
Pak1, Shc1, Map2k4, Gnaq, Elk1, Jun, Grb2, Raf1, Mapk3, Hras, Agt, Sos1, Ptk2b, Agtr1a, Map3k1, Mapk1, Map2k1, Map2k2, Mapk8, Atf2, Prkcb, Rac1, Prkca, Egfr

Pathway: BIOCARTA_AT1R_PATHWAY
